# spermatogenic failure 25

Organism: Mus musculus
Source: Alliance of Genome Resources disease annotations
Evidence codes: IEA electronic annotation

A spermatogenic failure characterized by maturation arrest at the primary spermatocyte stage resulting in severe oligozoospermia or azoospermia, small testes, and infertility that has material basis in homozygous or compound heterozygous mutation in the TEX15 gene on chromosome 8p12.

Associated genes (1):
- Tex15 (testis expressed gene 15 meiosis and synapsis associated): implicated via orthology, IEA based on TEX15 (Hsa)

Identifier: DOID:0111920
Synonyms: SPGF25
Parent terms: is a autosomal recessive disease; is a spermatogenic failure
